# ZNF580 (zinc finger protein 580)

Organism: Homo sapiens
Source: ChEA3 tissue library, innate immunity
Content: genes co-expressed with the factor in samples of this tissue

Co-expressed genes (300):
TAF10, JMJD8, SETD6, PPP1R35, WASH7P, ZNF444, TRIR, PRR14, UBA52, CSNK2B, ZNF865, FAAP20, MMP24OS, DYNLRB1, WASH6P, ASPSCR1, WASHC1, YIPF2, SF3A2, RPL28, TMUB1, WASH3P, FKBP2, DPP7, GLI4,
CTD-2369P2.12, ZNF579, PPAN, NOC4L, LY6G5B, SIRT6, GFER, SAP25, OR7E38P, METTL26, RPS28, CTD-2192J16.22, UBALD2, RPL27, UBALD1, MZT2B, ATP5F1D, CCDC124, ATG4B, CRTC1, CCDC159, PPP4C, FXYD5, NPRL3, XAB2,
AC110615.1, ARHGDIA, MAP2K2, ZNF668, EDF1, NDUFB11, ARAF, URM1, EVA1B, NDUFA3, NDUFA13, SNF8, COX6B1, EEF1D, BCL7C, AC006011.4, TPGS1, DPM2, TMEM259, GADD45GIP1, SCAND1, POLR2L, ZFPM1, MRPL20, RPL3P4,
FBXL15, MBD3, TFPT, CFAP410, NENF, MRPL52, ATP5MF, CTU1, RAB11B, MCRIP2, PQBP1, FIZ1, DGAT1, AURKAIP1, ELMO3, TMEM86B, SNRNP70, UXT, RBM42, ADRM1, TMEM265, SLC66A2, RP4-583P15.15, TMEM79, IFI27L2,
CYBA, OTUD5, COPE, ELOB, SMG9, KRTCAP2, ARFGAP1, AP000347.4, DUS1L, SDHAF2, MRPL41, RPL27A, BBLN, ZNF593, MRPL28, ZNF787, CLASRP, EIF4EBP3, NFKBIL1, RNASEK-C17orf49, IRF2BP1, UBXN11, NDUFA11, NOP53, RP11-134F2.8,
SART1, FO538757.1, JOSD2, MRPL23, ANKDD1A, D2HGDH, RPUSD1, SGTA, MED15, CHKB, UBE2J2, HOMER3, RPL36, KXD1, TBC1D10B, DHX34, RP11-710M11.1, C11orf68, WASH2P, POLR2E, MSRA, AP003419.11, RHBDD3, SLC5A2, BRMS1,
TEN1-CDK3, RP11-435I10.4, ARL6IP4, DNAJC4, ZGLP1, FAM193B, NSUN5P2, CRTC2, EXD3, SCX, CISD3, SNRPA, NAA60, E4F1, USE1, MRPL54, AP5Z1, RNF126, R3HDM4, MRPL2, TRAPPC1, SCAF1, LAMTOR4, RP11-315D16.2, MYPOP,
POLR2J, DNASE1L2, TMEM222, RANBP3, EML3, SNX22, MRPL4, PHPT1, EIF3G, SNAPC4, NUDT14, NFKBIB, SLX9, LENG1, TIMP1, CDC34, B4GALT7, MMACHC, RFXANK, PPP1R12C, CHMP6, SHARPIN, TSSC4, LRCH4, HSF1,
BLOC1S1, FAM50A, LYL1, A1BG, PABPN1, MSRB2, CFD, EFHD2, ATG4D, GS1-393G12.13, MCRIP1, UBE2M, PRR22, MAP2K7, LRP3, NICOL1, ZBTB7A, PTDSS2, HDAC10, LAGE3, RP9, FOXP4, RPS9, FASTK, SELENOO,
LIN37, LENG9, ZNF784, RP13-512J5.1, EXOSC4, INAFM1, STXBP2, MOSPD3, MRPL21, C1orf50, C11orf98, RNASEK, TUSC2, STARD10, PAM16, LTC4S, CCDC61, ATOX1, IDUA, FBRSL1, RPLP2, PRCC, NDUFS6, CH507-9B2.9, S100A4,
SERF2, NME3, ATP5MG, TECRP1, SNRNP35, CCDC12, HRAS, THOC6, ANAPC2, GMFG, SURF1, RPL38, ZNF428, RFNG, INTS11, UQCRB, PUS1, NADSYN1, PMFBP1, DUSP23, CLEC11A, MRPS2, STUB1, CEMP1, RPS24,
EGLN2, BGLAP, EME2, CTDP1, RP9P, PET100, ZGPAT, NOSIP, C1orf159, CNTD1, DNLZ, CCDC152, CLEC3B, PTRH1, BICRA, MROH6, REXO1, FBXW4, AKAP8L, PHKG1, ZNF414, RING1, HGS, RAB4B, TRMU
